# EPAS1 (endothelial PAS domain protein 1)

Organism: Homo sapiens
Source: ChEA3 tissue library, muscle
Content: genes co-expressed with the factor in samples of this tissue

Co-expressed genes (300):
PODN, PRSS12, TIMP2, RECK, PLEKHO2, QSOX1, C1S, MRGPRF, GRK5, NKX6-1, MDGA1, C1R, SPON2, FOXF2, ADM, FBLN5, LTBP4, FGFR1, GPNMB, RPS6KA2, ADAM33, TCF21, SSH3, CAMK2N1, SNX33,
LRP10, MAN2B1, LRRN4CL, TPP1, AC234582.1, RDH10, F2RL2, NR2F1, MMP2, CTSK, IGFBP4, NUMBL, OSR2, RP5-1024G6.9, ABCC1, PIK3IP1, EHD2, PRELP, SERPING1, ITIH5, SGSH, PCDHGA12, CLIP3, NPR2, MFAP4,
PGM5P4, MAPK3, ADAMTS8, PIP5K1C, PLPP3, TWIST2, CBLN3, PLBD2, CALHM2, TBC1D2B, ZFP36L2, JDP2, LAYN, ANKRD53, PCOLCE, ADGRD1, HEBP1, PIANP, TNFRSF1A, C1RL, ANGPTL2, HPS1, SORBS3, GRN, MXRA8,
MUC1, CTSA, GDF10, ELANE, EPHB6, SLC8B1, CEMIP, TWSG1, SCPEP1, GREM1, NCAM2, RAB3IL1, NPM2, RSPO1, CYBRD1, FMOD, NBL1, DIPK1A, FCGRT, NFE2L2, MAN2B2, CES1, NFATC4, HHEX, DEPP1,
FOXF1, PDLIM2, TMEM119, CLDN23, PEPD, LTBR, SOCS1, BDKRB2, SLC45A1, EMILIN1, PDGFRB, PRRT1, ATP6V0CP3, BMP4, RIN3, TNFSF12, RP11-579D7.8, FAM86GP, HGSNAT, LITAF, MXD4, G6PD, NAALADL1, CYB5R3, NTN1,
CD81, RARG, FBLN2, BASP1, FAM107B, OSBPL5, CLIC6, VSIR, CABLES1, DRAM1, C10orf105, GAS6, ATP8B2, SLC67A1-AS, SMPD1, CDIPT, PCDHGA4, ZDHHC1, TRBV5-8, SOD3, IL15RA, CD248, EPS8L2, PPM1M, STAT6,
STOM, TMEM35A, EHBP1, SCAMP4, ITM2B, CDC42EP4, C14orf132, RIPOR3, C6orf89, IDUA, GJD3, STXBP1, TRBV7-9, MYO1D, EML3, NAGLU, CREBL2, COL6A2, GJC2, EVA1B, ADGRA2, SLC2A10, CYP2U1, MGAT1, LLNLR-271C9.1,
KIAA0930, ST6GALNAC6, VAMP4, IRAG1, HS1BP3, ARHGAP20, SMPDL3A, PLEKHM1, STS, PSAP, CXCL12, TTC7A, RARRES2, FTH1, EFEMP2, MTMR9LP, LGALS3, NHLRC4, VAT1, MGAT4B, ETHE1, SMIM43, PERP, CYGB, FAM167B,
PCSK2, GSDMD, CPA6, CACNB3, SNX9, GSTM5, MAPK7, CPE, KDSR, SLC39A13, CNOT12, ATP5PBP5, LAMP1, FAM20C, GNPTG, ARSA, FOXQ1, ZFYVE21, TFE3, ACKR4, IRX2-DT, TP53I11, CLCA2, MOXD1, HDAC7,
ABC13-48559800H2.1, EPHX1, RARRES1, RP11-18O15.1, MAP3K12, MTX1LP, TMED10P2, SYBU, C9orf50, RAB29, PALM, TBC1D20, NADK, MICALL2, GAA, NIPAL3, NAGPA, IL1R1, ABHD4, MAPK10, LDOC1, CREB3L1, TNFRSF14, ZBTB4, CTSO,
SEMA3B, HR, ARAP1, OLFML1, FBLN1, GPR137B, PLPP1, IKBKG, SLC2A12, RBCK1, TRADD, GTF2IP4, CCDC80, RASSF2, PLXNC1, GLMP, CRTAP, SLC1A5, ALAD, PSG5, GPR176, RHBDF1, FAXDC2, NLRP1, LY6E,
OR7E102P, VASN, SLC6A9, USP44, CLSTN1, METRNL, ZDHHC7, PPP1R12C, TMEM47, GNL1, GRINA, RRAS, SVEP1, S1PR2, SHC3, IGSF10, CD302, GPR137, ANKDD1A, HIGD1AP11, NFASC, MFSD6, MAMLD1, SDF4, GNA12
